# fibrosing

Organism: Homo sapiens
Source: Harmonizome dataset GeneRIF Biological Term Annotations
Set type: biological term
Association: gene-biological term associations from literature-supported statements describing functions of genes
Measurement: association by literature curation

Genes (7):
- COL1A1 (collagen type I alpha 1 chain)
- EDN1 (endothelin 1)
- FAM111B (FAM111 trypsin like peptidase B)
- FOXP3 (forkhead box P3)
- IFNL3 (interferon lambda 3)
- IRF5 (interferon regulatory factor 5)
- NCAN (neurocan)
